Organism: Homo sapiens
Source: Enrichr library Azimuth Cell Types 2021
Set type: marker genes of a cell type
Resource: https://azimuth.hubmapconsortium.org/

Genes (10):
CLEC10A, NDRG2, GSN, SLC38A1, HLA-DQA1, PLD4, AFF3, CD1C, FCER1A, ENHO

Gene list: Conventional Dendritic Cell 2 CL0002399
